congenital myasthenic syndrome 3C
Mus musculus, Alliance of Genome Resources disease annotations

A congenital myasthenic syndrome characterized by autosomal recessive inheritance of postsynaptic neuromuscular junction defects, low amplitude of the miniature endplate potential and current, and early-onset muscle weakness that has material basis in compound heterozygous mutation in the CHRND gene on chromosome 2q37.

Identifier: DOID:0110664
Synonyms: CMS3C; congenital myasthenic syndrome 3C associated with acetylcholine receptor deficiency
Parent terms: is a autosomal recessive disease; is a congenital myasthenic syndrome
Evidence codes: IEA electronic annotation

Associated genes (1):
- Chrnd (cholinergic receptor, nicotinic, delta polypeptide): implicated via orthology, IEA based on CHRND (Hsa)
